GOBP_POSITIVE_REGULATION_OF_ACUTE_INFLAMMATORY_RESPONSE
Mus musculus, MSigDB 2026.2.Mm, GO biological process

positive regulation of acute inflammatory response

Exact source: GO:0002675

Members (34):
- Tnfsf11 (tumor necrosis factor (ligand) superfamily, member 11)
- C2cd4b (C2 calcium-dependent domain containing 4B)
- Fcer1g (Fc receptor, IgE, high affinity I, gamma polypeptide)
- Tnf (tumor necrosis factor)
- Ptger3 (prostaglandin E receptor 3 (subtype EP3))
- C3 (complement component 3)
- Zp3 (zona pellucida glycoprotein 3)
- Ccr5 (C-C motif chemokine receptor 5)
- Cnr1 (cannabinoid receptor 1)
- Ighe (Immunoglobulin heavy constant epsilon)
- Npy5r (neuropeptide Y receptor Y5)
- Ccl5 (C-C motif chemokine ligand 5)
- Il6 (interleukin 6)
- Ccr7 (C-C motif chemokine receptor 7)
- Il1b (interleukin 1 beta)
- Ighg1 (immunoglobulin heavy constant gamma 1 (G1m marker))
- Alox5ap (arachidonate 5-lipoxygenase activating protein)
- Fcer1a (Fc receptor, IgE, high affinity I, alpha polypeptide)
- Tnfrsf11a (tumor necrosis factor receptor superfamily, member 11a, NFKB activator)
- Ptgs2 (prostaglandin-endoperoxide synthase 2)
- Fcgr3 (Fc receptor, IgG, low affinity III)
- Btk (Bruton agammaglobulinemia tyrosine kinase)
- Adam8 (a disintegrin and metallopeptidase domain 8)
- Tac1 (tachykinin 1)
- Aoc3 (amine oxidase, copper containing 3)
- Ffar2 (free fatty acid receptor 2)
- Ighg3 (Immunoglobulin heavy constant gamma 3)
- Ffar3 (free fatty acid receptor 3)
- Pik3cg (phosphatidylinositol-4,5-bisphosphate 3-kinase catalytic subunit gamma)
- Fcgr1 (Fc receptor, IgG, high affinity I)
- Ighg2b (immunoglobulin heavy constant gamma 2B)
- C2cd4a (C2 calcium-dependent domain containing 4A)
- Ighg2c (immunoglobulin heavy constant gamma 2C)
- Park7 (Parkinson disease (autosomal recessive, early onset) 7)
